Organism: Homo sapiens
Source: TransmiR v3, ChIP-seq

Level 1: binding at a predicted promoter (6):
- hsa-mir-3198-2
- hsa-mir-4999
- hsa-mir-6883
- hsa-mir-8089
- hsa-mir-3132
- hsa-mir-12136

Level 2: binding at a promoter supported by high-throughput data (4):
- hsa-mir-194-1
- hsa-mir-4742
- hsa-mir-215
- hsa-mir-548d-1

Transcription factor: INSM2 (INSM transcriptional repressor 2)
